Organism: Sus scrofa
Source: miEAA, miRBase Chromosomes precursor

microRNAs (17):
ssc-let-7i ssc-mir-1249-1 ssc-mir-135-2 ssc-mir-141 ssc-mir-148b ssc-mir-196a-2 ssc-mir-331 ssc-mir-615 ssc-mir-7134 ssc-mir-7139 ssc-mir-9790 ssc-mir-9808 ssc-mir-9813 ssc-mir-9819 ssc-mir-9827 ssc-mir-9834 ssc-mir-9852

microRNA set: Chromosome 5
